Teriflunomide
Homo sapiens, DSigDB

Evidence: approved drug, PubChem bioassay activity

Targets (1):
- DHODH (dihydroorotate dehydrogenase (quinone)): IC50 0.13 uM; IC50 0.137 uM; IC50 0.26 uM; IC50 0.261 uM
